Organism: Rattus norvegicus
Source: Rat Genome Database Pathway Ontology annotations
Evidence codes: ISO sequence orthology

Genes annotated directly: ISO from SMPDB (31):
Adra1a Atp1a1 Atp1a2 Atp1a3 Atp1a4 Atp1b1 Atp1b2 Atp1b3 Atp1b4 Cacna1a Cacna2d2 Cacnb1 Chrna4 Chrnb2 Drd1 Fxyd2 Grin1 Grin2a Grin3a Htr1a Kcnd2 Kcnip2 Oprk1 Oprm1 Pcsk2
Pomc Scn10a Scn1b Slc6a2 Slc6a3 Slc6a4

Pathway: nalbuphine pharmacodynamics pathway
The pathway of nalbuphine-target interaction and of the biochemical or physiological responses to drug. Genetic variations can cause differences in the response of the organism to the drug.
Identifier: PW:0001921
Parent terms: is a nalbuphine drug pathway
